platelet dense tubular network membrane
Homo sapiens, Gene Ontology annotations

The lipid bilayer surrounding the platelet dense tubular network.

Identifier: GO:0031095
Parent terms: is a bounding membrane of organelle; part of platelet dense tubular network
Aspect: cellular component
Evidence codes: IDA direct assay; IEA electronic annotation; ISS sequence or structural similarity; TAS traceable author statement

Genes annotated directly (3):
- DMTN (dematin actin binding protein): located in, IDA PMID:23060452
- EHD1 (EH domain containing 1): located in, ISS; IEA
- IRAG1 (inositol 1,4,5-triphosphate receptor associated 1): located in, TAS

Genes annotated directly: located in, TAS; IEA (6):
- ATP2A1 (ATPase sarcoplasmic/endoplasmic reticulum Ca2+ transporting 1)
- ITPR1 (inositol 1,4,5-trisphosphate receptor type 1)
- ATP2A3 (ATPase sarcoplasmic/endoplasmic reticulum Ca2+ transporting 3)
- ATP2A2 (ATPase sarcoplasmic/endoplasmic reticulum Ca2+ transporting 2)
- ITPR3 (inositol 1,4,5-trisphosphate receptor type 3)
- ITPR2 (inositol 1,4,5-trisphosphate receptor type 2)
